GO term: phosphopantothenate--cysteine ligase activity
Species: Schizosaccharomyces pombe
Database: Gene Ontology annotations
Description: Catalysis of the reaction: CTP + (R)-4'-phosphopantothenate + L-cysteine = CMP + diphosphate + (R)-4'-phosphopantothenoyl-L-cysteine. Cysteine can be replaced by some of its derivatives.
Identifier: GO:0004632
Synonyms: phosphopantothenate-cysteine ligase activity; phosphopantothenoylcysteine synthetase activity
Parent terms: is a acid-amino acid ligase activity
Aspect: molecular function
Evidence codes: IBA biological aspect of ancestor; IEA electronic annotation; IMP mutant phenotype

Genes annotated directly (1):
- ppc1 (phosphopantothenate-cysteine ligase): enables, IMP PMID:23091701; IBA; IEA
